Set: axon
Species: Homo sapiens
Database: Harmonizome dataset GeneRIF Biological Term Annotations
Description: The long process of a neuron that conducts nerve impulses, usually away from the cell body to the terminals and varicosities, which are sites of storage and release of neurotransmitter. (Gene Ontology, GO_0030424)
Set type: biological term
Association: gene-biological term associations from literature-supported statements describing functions of genes
Measurement: association by literature curation

Genes (85):
- FUS (FUS DNA/RNA binding protein)
- MFN2 (mitofusin 2)
- ARHGEF25 (Rho guanine nucleotide exchange factor 25)
- BCAR1 (BCAR1 scaffold protein, Cas family member)
- SEMA3C (semaphorin 3C)
- MAPT (microtubule associated protein tau)
- PLS3 (plastin 3)
- TACR1 (tachykinin receptor 1)
- GDF7 (growth differentiation factor 7)
- RRAS (RAS related)
- RGMA (repulsive guidance molecule BMP co-receptor a)
- ANXA1 (annexin A1)
- STMN2 (stathmin 2)
- NEFL (neurofilament light chain)
- RND1 (Rho family GTPase 1)
- NTN1 (netrin 1)
- RTN4R (reticulon 4 receptor)
- TFG (trafficking from ER to golgi regulator)
- DSCAM (DS cell adhesion molecule)
- FOXP2 (forkhead box P2)
- NRG1 (neuregulin 1)
- ATL1 (atlastin GTPase 1)
- ZIC2 (Zic family zinc finger 2)
- SET (SET nuclear proto-oncogene)
- STAT3 (signal transducer and activator of transcription 3)
- TUBB3 (tubulin beta 3 class III)
- JUN (Jun proto-oncogene, AP-1 transcription factor subunit)
- CASP2 (caspase 2)
- SNCA (synuclein alpha)
- NAV1 (neuron navigator 1)
- BCL11A (BCL11 transcription factor A)
- CDK5 (cyclin dependent kinase 5)
- MARK2 (microtubule affinity regulating kinase 2)
- DYNLT1 (dynein light chain Tctex-type 1)
- RAC1 (Rac family small GTPase 1)
- MID1 (midline 1)
- SNAP25 (synaptosome associated protein 25)
- NMNAT1 (nicotinamide nucleotide adenylyltransferase 1)
- ARHGAP32 (Rho GTPase activating protein 32)
- DPYSL2 (dihydropyrimidinase like 2)
- ROBO1 (roundabout guidance receptor 1)
- PCDH10 (protocadherin 10)
- SCN1A (sodium voltage-gated channel alpha subunit 1)
- KIF5B (kinesin family member 5B)
- NTRK1 (neurotrophic receptor tyrosine kinase 1)
- SOCS3 (suppressor of cytokine signaling 3)
- PAX6 (paired box 6)
- GALNT3 (polypeptide N-acetylgalactosaminyltransferase 3)
- ANK2 (ankyrin 2)
- ZIC3 (Zic family zinc finger 3)
- VIP (vasoactive intestinal peptide)
- ZFYVE27 (zinc finger FYVE-type containing 27)
- KIF21A (kinesin family member 21A)
- EN2 (engrailed homeobox 2)
- DISC1 (DISC1 scaffold protein)
- TSC1 (TSC complex subunit 1)
- CASP6 (caspase 6)
- NMNAT2 (nicotinamide nucleotide adenylyltransferase 2)
- HUWE1 (HECT, UBA and WWE domain containing E3 ubiquitin protein ligase 1)
- APC (APC regulator of Wnt signaling pathway)
- KIF13B (kinesin family member 13B)
- KCNC4 (potassium voltage-gated channel subfamily C member 4)
- PLXNB1 (plexin B1)
- TSC2 (TSC complex subunit 2)
- USP33 (ubiquitin specific peptidase 33)
- ROBO3 (roundabout guidance receptor 3)
- ATF3 (activating transcription factor 3)
- RTN4 (reticulon 4)
- TUBB2B (tubulin beta 2B class IIb)
- FKBP4 (FKBP prolyl isomerase 4)
- SLC6A1 (solute carrier family 6 member 1)
- TAC1 (tachykinin precursor 1)
- OLFM3 (olfactomedin 3)
- CHL1 (cell adhesion molecule L1 like)
- SPTAN1 (spectrin alpha, non-erythrocytic 1)
- SPAST (spastin)
- ABCG2 (ATP binding cassette subfamily G member 2 (JR blood group))
- KIAA0319L (KIAA0319 like)
- DACH1 (dachshund family transcription factor 1)
- NCAM1 (neural cell adhesion molecule 1)
- BDNF (brain derived neurotrophic factor)
- CYFIP1 (cytoplasmic FMR1 interacting protein 1)
- PRTG (protogenin)
- ERBB2 (erb-b2 receptor tyrosine kinase 2)
- BACE1 (beta-secretase 1)
